Organism: Homo sapiens
Source: DoRothEA
Confidence scale: A (highest, curated) to E (lowest, predicted from motifs or co-expression)

Confidence A, negative mode of regulation (14):
BRCA1, DIRAS3, E2F1, IKBKG, KATNAL1, LUC7L, MCM10, P4HA2, PCLAF, PLK1, PPARG, RAD51, TOPBP1, TTK

Confidence A, positive mode of regulation (223):
TSNAX, MSH2, MAD2L1, HNRNPD, PDXP, BIRC5, CDC6, DHFR, PLSCR1, TYMS, XRCC2, RAD54L, EIF2B2, CUTC, CDC37L1, ANTKMT, E2F8, MLH1, DBF4, CDK2, YWHAH, ID3, RRM1, VPS4A, CDK1,
NAP1L4, ORC1, MCM7, GMNN, CCND1, NUSAP1, SKP1, INSIG1, RFC2, MBP, MYC, POLD2, TK1, CDCA4, ANAPC15, ZNF267, CYP27B1, HLTF, FOXM1, FST, POLD1, BORA, TFRC, DERL2, MCM3,
BUB3, CSE1L, RB1, MCM6, PRPSAP1, TOP1, WEE1, PCNA, GNPTG, PGRMC1, EPAS1, KDM6A, VARS2, SLCO4A1, YBX3, E2F2, STMN1, RBL1, METTL3, CENPO, THOP1, CBX5, UBE2C, FDFT1, IFNAR2,
AKR7A2, SRSF8, RPS8, EIF4H, NASP, RPS4X, NDC80, PCNT, PLCG1, MFAP1, GPANK1, ACTG1, PRKCSH, MCM5, SFPQ, JUN, KHDRBS1, POLR2D, GINS1, PDXK, MTHFD1, SRRM2, RPS15, BACH1, CCNA2,
PRR11, ASF1B, H3C2, CKS2, NFE2L1, REL, PPIA, FANCC, ACTR5, CALM1, CTH, SS18L1, SAYSD1, GNAS, SUZ12, DUT, SMARCA4, DHPS, ADARB1, CREG1, CDT1, APRT, WDR76, NFKB2, PKN2,
PRIM2, PTGS2, FBXO5, PIM2, RPS6, CAV1, SIRPA, SLC2A13, SRPRA, MKI67, TFAM, ITGB3BP, SMARCA5, BCL11A, SLC35F6, H2BC21, SUV39H1, DDX11, UMPS, LGALS1, PIGQ, RPA3, CDKN2C, ANLN, SH3BGR,
ALDH5A1, NPAT, AURKB, UNG, DLEU1, TRAF2, H2BC11, DROSHA, RFC4, SMC4, MAP3K7, EXOSC9, HAGHL, BARD1, SLC25A14, MAP3K5, RFC3, TOP2A, MYCL, CDC25C, GABPA, NUCLEOLIN, POLA2, UXT, TMPO,
USP25, MYBL2, CIB2, NXT1, TERT, KLF10, SP1, HMGB1, SLC25A4, CDCA7, RECQL, ZFP36L1, HMGB3, CENPE, POLE2, SLC44A4, HMGN2, NEK2, MAPRE1, MCM8, LIN54, RABIF, HMMR, H2AZ1, PARK7,
RPL23A, GADD45A, MIMS2, OGFR, SMC2, CDC45, RBBP5, KLHL21, VCP, CUX1, PLK4, FEN1, CCNB1, RIPK2, CHEK1, E2F3, CALR, VHL, HCFC1, CFAP20, PRC1, STAM, CDC25A

Transcription factor: E2F4 (E2F transcription factor 4)
